Kinase: CDK2-CCNE1
Species: Homo sapiens
Database: PTMsigDB
Category: kinase substrate sites from in vitro kinase-to-phosphosite screens

Substrates and sites (121):
- ACOX1 (acyl-CoA oxidase 1): S26
- ADD1 (adducin 1): S465
- AFAP1 (actin filament associated protein 1): S264
- APEH (acylaminoacyl-peptide hydrolase): S185
- ARID1A (AT-rich interaction domain 1A): S363
- ATP1A1 (ATPase Na+/K+ transporting subunit alpha 1): S228
- BAG6 (BAG cochaperone 6): S1147
- C1QBP (complement C1q binding protein): S201
- CAMKK2 (calcium/calmodulin dependent protein kinase kinase 2): S114
- CLIP1 (CAP-Gly domain containing linker protein 1): S204
- CTPS1 (CTP synthase 1): S578
- CTR9 (CTR9 component of Paf1/RNA polymerase II complex): T925
- DBNL (drebrin like): S232
- DENR (density regulated re-initiation and release factor): S73
- DTL (denticleless E3 ubiquitin protein ligase adapter): T429
- DUT (deoxyuridine triphosphatase): S99
- DYNC1LI1 (dynein cytoplasmic 1 light intermediate chain 1): S207
- DYNC1LI2 (dynein cytoplasmic 1 light intermediate chain 2): S117
- EEF1B2 (eukaryotic translation elongation factor 1 beta 2): S106
- EEF2 (eukaryotic translation elongation factor 2): S595
- EIF4B (eukaryotic translation initiation factor 4B): S406
- EIF5B (eukaryotic translation initiation factor 5B): S137
- EPRS1 (glutamyl-prolyl-tRNA synthetase 1): S883; S886; T737
- FLNA (filamin A): S1081
- FLNB (filamin B): S1433
- FOXK1 (forkhead box K1): S213; S223
- GAN (gigaxonin): S174
- GANAB (glucosidase II alpha subunit): S58
- GATAD2B (GATA zinc finger domain containing 2B): S135
- GGCT (gamma-glutamylcyclotransferase): S136
- GIGYF2 (GRB10 interacting GYF protein 2): S236
- GOLGA4 (golgin A4): S41
- GRIPAP1 (GRIP1 associated protein 1): S624
- H1-4 (H1.4 linker histone, cluster member): T18
- HDAC1 (histone deacetylase 1): S421
- HDGFL2 (HDGF like 2): S395; S370
- HNRNPD (heterogeneous nuclear ribonucleoprotein D): S190; T193
- HNRNPU (heterogeneous nuclear ribonucleoprotein U): S252
- HNRNPUL1 (heterogeneous nuclear ribonucleoprotein U like 1): S151
- HSP90B1 (heat shock protein 90 beta family member 1): S552
- HSPA4 (heat shock protein family A (Hsp70) member 4): S408
- IMPDH2 (inosine monophosphate dehydrogenase 2): S122
- INO80B (INO80 complex subunit B): S63
- KHDRBS1 (KH RNA binding domain containing, signal transduction associated 1): S35; T33
- KIF21A (kinesin family member 21A): S1239
- KLHDC4 (kelch domain containing 4): S62
- KPNA2 (karyopherin subunit alpha 2): S62
- KPNA6 (karyopherin subunit alpha 6): S6
- LASP1 (LIM and SH3 protein 1): T104
- LIG1 (DNA ligase 1): S21; S46
- LIMA1 (LIM domain and actin binding 1): S188
- LMNA (lamin A/C): S390
- LMNB1 (lamin B1): T575
- MADD (MAP kinase activating death domain): S1189
- MAPK1IP1L (mitogen-activated protein kinase 1 interacting protein 1 like): S15
- MARCKS (myristoylated alanine rich protein kinase C substrate): S81; S26; S27
- MCM2 (minichromosome maintenance complex component 2): S139
- MCM3 (minichromosome maintenance complex component 3): S711; T722
- MPZL1 (myelin protein zero like 1): S86
- MSH6 (mutS homolog 6): S292
- MTA2 (metastasis associated 1 family member 2): S435
- NDRG3 (NDRG family member 3): S245; T243
- NEK9 (NIMA related kinase 9): S29
- NFIC (nuclear factor I C): S290
- NHERF1 (NHERF family PDZ scaffold protein 1): S280
- NIBAN2 (niban apoptosis regulator 2): S628; S633
- NOP14 (NOP14 nucleolar protein): S96
- NOP2 (NOP2 nucleolar protein): S728
- NOP58 (NOP58 ribonucleoprotein): S514
- NUCLEOLIN (nucleolin multifunctional protein): S563
- NUDC (nuclear distribution C, dynein complex regulator): S139
- NUMA1 (nuclear mitotic apparatus protein 1): T2000
- NUP93 (nucleoporin 93): S430
- OGFR (opioid growth factor receptor): S378
- OXSR1 (oxidative stress responsive kinase 1): S339
- PALLD (palladin, cytoskeletal associated protein): S484
- PAWR (pro-apoptotic WT1 regulator): S259
- PDZD8 (PDZ domain containing 8): S989
- PFKM (phosphofructokinase, muscle): S636
- PI4K2A (phosphatidylinositol 4-kinase type 2 alpha): S51
- PI4KB (phosphatidylinositol 4-kinase beta): S258
- PKN2 (protein kinase N2): T121; T124
- POLR2A (RNA polymerase II subunit A): S1917
- PPA1 (inorganic pyrophosphatase 1): S250
- PPP4R2 (protein phosphatase 4 regulatory subunit 2): S169
- PRDX3 (peroxiredoxin 3): S219; S225
- PRKAA2 (protein kinase AMP-activated catalytic subunit alpha 2): S176
- PROSER2 (proline and serine rich 2): S41
- PRRC2C (proline rich coiled-coil 2C): S779
- PSMC3 (proteasome 26S subunit, ATPase 3): S376
- PSMD2 (proteasome 26S subunit ubiquitin receptor, non-ATPase 2): S16
- PSMF1 (proteasome inhibitor subunit 1): S152
- RANBP10 (RAN binding protein 10): S313
- RCN2 (reticulocalbin 2): T137
- RPL12 (ribosomal protein L12): S165
- RPL19 (ribosomal protein L19): S13
- RPS3 (ribosomal protein S3): S224; T221
- RRM1 (ribonucleotide reductase catalytic subunit M1): S559
- RTN4 (reticulon 4): S15
- SETD1A (SET domain containing 1A, histone lysine methyltransferase): S470
- SF1 (splicing factor 1): S89
- SIRT1 (sirtuin 1): S47
- SMC4 (structural maintenance of chromosomes 4): S22
- SNTB1 (syntrophin beta 1): S87
- SNW1 (SNW domain containing 1): S224; S232; S234
- SRRM1 (serine and arginine repetitive matrix 1): S872
- SRRM2 (serine/arginine repetitive matrix 2): S846; S2398
- TACC2 (transforming acidic coiled-coil containing protein 2): S395; S399
- TERF2IP (TERF2 interacting protein): S203
- TJP1 (tight junction protein 1): S1537
- TOMM70 (translocase of outer mitochondrial membrane 70): S91
- TRIM28 (tripartite motif containing 28): S757
- TUBB (tubulin beta class I): T55
- TWF1 (twinfilin actin binding protein 1): S143
- UBE2O (ubiquitin conjugating enzyme E2 O): S115
- VIRMA (vir like m6A methyltransferase associated): S1579
- WDR26 (WD repeat domain 26): S123
- WDR44 (WD repeat domain 44): S561
- WDR77 (WD repeat domain 77): S176
- ZNF830 (zinc finger protein 830): S351
- ZRANB2 (zinc finger RANBP2-type containing 2): S120
